Organism: Caenorhabditis elegans
Source: WormEnrichr library Coexpression Predicted GO Biological Process 2018
Set type: genes predicted for the term from their co-expression with genes already linked to it

Genes (200):
acly-2, ama-1, ani-1, ani-2, apc-17, arid-1, C01F1.6, cand-1, cdc-48.1, cdc-48.2, cdk-2, cdt-2, ced-3, cept-2, cgh-1, chc-1, clh-5, clk-2, cls-2, cmtr-1, cpb-1, cpb-3, cpg-1, crml-1, csr-1,
cul-3, cye-1, cyk-4, dagl-2, dhhc-7, dna-2, dog-1, drp-1, dsh-2, ect-2, efa-6, egg-4, egg-5, egl-45, emb-5, enu-3.2, eor-1, ergo-1, F25G6.9, F26F2.7, fzr-1, gap-3, gex-3, gfat-1, gfat-2,
gla-3, gld-1, gld-4, glh-2, glp-1, gon-14, gpa-16, hcp-1, hcp-2, hcp-4, hda-1, him-1, hira-1, hmg-12, hmp-2, hrde-1, hsr-9, icp-1, ife-3, ifet-1, ima-3, imb-2, imb-3, ints-2, isw-1,
K12D12.5, kars-1, kin-4, klp-18, klp-19, lem-3, lem-4, let-711, let-99, lex-1, lin-13, lin-36, lin-41, lin-5, M04F3.5, mat-1, math-33, mcd-1, mcm-7, mel-28, mep-1, mex-1, mex-5, mre-11, mrp-4,
mrp-7, msh-6, mut-7, mys-2, natc-1, nfi-1, nhl-2, nop-1, nos-1, nos-3, npp-10, npp-11, npp-14, npp-21, npp-3, npp-6, npp-7, npp-8, npp-9, nprt-1, ntl-2.2, ntl-3, ntl-9, orc-1, paa-1,
pam-1, par-3, par-4, pash-1, pfs-2, pgap-1, plk-1, pold-1, pole-1, prg-1, prp-8, psme-4, puf-3, puf-8, pup-2, pygl-1, rcor-1, rga-3, rga-4, ribo-1, rme-2, rnp-8, rpn-1, rpn-2, rrf-3,
rsa-2, samp-1, scc-1, scc-2, scc-3, sec-16A.1, sec-31, sec-61.A, sep-1, set-2, set-9, smc-4, smgl-2, snf-6, snrp-200, spd-1, spd-2, spt-16, srgp-1, sur-2, taf-6.2, tat-3, tbcd-1, tim-1, tlf-1,
tlk-1, top-2, top-3B, tpxl-1, uba-1, ubq-1, ulp-2, unc-40, usp-5, vbh-1, vps-15, wago-4, wee-1.3, wip-1, wnk-1, wrn-1, wve-1, xpf-1, xpo-1, Y57A10A.31, zif-1, zwl-1, zyg-12, zyg-8, zyg-9

Gene set: regulation of mitotic cytokinetic process (GO:1903436)
